Organism: Mus musculus
Source: miEAA, miRPathDB GO Molecular function mature

microRNAs (4):
- mmu-miR-207
- mmu-miR-337-3p
- mmu-miR-344-3p
- mmu-miR-344c-3p

microRNA set: peptide-serine-N-acetyltransferase activity
